Phenotype: small placenta
Species: Mus musculus
Database: Mouse Genome Informatics, Mammalian Phenotype annotations of single-gene genotypes
Description: reduced size of the size or shape of the organ of metabolic interchange between fetus and mother
Identifier: MP:0004259
Synonyms: decreased placenta size; reduced size of placenta
Parent terms: is a abnormal placenta size
Child terms with annotated genes: decreased placenta weight (31)

Genes whose perturbation gives this phenotype (61):
- Ada (adenosine deaminase): Ada<tm1Mw>/Ada<tm1Mw> PMID:25538227
- Ago2 (argonaute RISC catalytic subunit 2): Ago2<Gt(XE344)Byg>/Ago2<tm2Ghan> PMID:20424607
- Akt1 (Akt serine/threonine kinase 1): Akt1<tm1Hem>/Akt1<tm1Hem> PMID:12783884
- Amot (angiomotin): Amot<tm1Bhr>/Amot<tm1Bhr> PMID:17699752; Amot<tm1Bhr>/Y PMID:17699752
- Arid1a (AT-rich interaction domain 1A): Arid1a<m1Mag>/Arid1a<m1Mag> PMID:23129809
- Atp11a (ATPase, class VI, type 11A): Atp11a<tm1a(KOMP)Wtsi>/Atp11a<tm1a(KOMP)Wtsi> PMID:29539633
- Birc6 (baculoviral IAP repeat-containing 6): Birc6<tm1Sjen>/Birc6<tm1Sjen> PMID:15485903
- Braf (B-Raf proto-oncogene, serine/threonine kinase): Braf<tm2.2Urr>/Braf<tm2.2Urr> PMID:23505473
- C3 (complement component 3): C3<tm1Crr>/C3<tm1Crr> PMID:19205046
- Ccdc134 (coiled-coil domain containing 134): Ccdc134<tm1.2Jhua>/Ccdc134<tm1.2Jhua> PMID:29115376
- Cert1 (ceramide transporter 1): Cert1<tm1a(KOMP)Wtsi>/Cert1<tm1a(KOMP)Wtsi> PMID:29539633
- Chm (CHM Rab escort protein): Chm<tm1Jvdh>/Chm<+> PMID:15242790; Chm<tm1Jvdh>/Y PMID:15242790
- Cul4b (cullin 4B): Cul4b<tm1.1Yxg>/Cul4b<+> PMID:22606329
- Ddx3x (DEAD box helicase 3, X-linked): Ddx3x<tm1.2Lyou>/Ddx3x<+> PMID:27179789
- Dph3 (diphthamine biosynthesis 3): Dph3<tm1Lepp>/Dph3<tm1Lepp> PMID:16648478
- Egfr (epidermal growth factor receptor): Egfr<tm1Mag>/Egfr<tm1Mag> PMID:7618084; Egfr<tm1Rdk>/Egfr<tm1Rdk> PMID:7630400; Egfr<tm1Wag>/Egfr<tm1Wag> PMID:7618085
- Ehmt2 (euchromatic histone lysine N-methyltransferase 2): Ehmt2<Gt(ES62)Feil>/Ehmt2<Gt(ES62)Feil> PMID:18039842
- Elavl1 (ELAV like RNA binding protein 1): Elavl1<tm1.2Dkon>/Elavl1<tm1.2Dkon> PMID:19307312
- Elp1 (elongator complex protein 1): Elp1<Gt(BGB184)Byg>/Elp1<Gt(BGB184)Byg> PMID:19015235; Elp1<tm1.1Id>/Elp1<tm1.2Id> PMID:22922231
- Epcam (epithelial cell adhesion molecule): Epcam<Gt(RST556)Byg>/Epcam<Gt(RST556)Byg> PMID:20046825
- Ern1 (endoplasmic reticulum to nucleus signalling 1): Ern1<tm1Tiw>/Ern1<tm1Tiw> PMID:19805353
- Fbxl12 (F-box and leucine-rich repeat protein 12): Fbxl12<tm1Kei>/Fbxl12<tm1Kei> PMID:26124079
- Fgg (fibrinogen gamma chain): Fgg<tm1Fjc>/Fgg<tm1Fjc> PMID:11891199
- Fryl (FRY like transcription coactivator): Fryl<tm1b(KOMP)Wtsi>/Fryl<tm1b(KOMP)Wtsi> PMID:29539633
- Fzr1 (fizzy and cell division cycle 20 related 1): Fzr1<Gt(RRJ067)Byg>/Fzr1<Gt(RRJ067)Byg> PMID:19160489
- G6pdx (glucose-6-phosphate dehydrogenase X-linked): G6pdx<tm1Luz>/Y PMID:12169625; G6pdx<tm1Luz>/G6pdx<+> PMID:12169625
- Gab1 (growth factor receptor bound protein 2-associated protein 1): Gab1<tm1Thir>/Gab1<tm1Thir> PMID:10779359
- Gjb3 (gap junction protein, beta 3): Gjb3<tm1Kwi>/Gjb3<tm1Kwi> PMID:11237463
- Gjc1 (gap junction protein, gamma 1): Gjc1<tm1.1Kni>/Gjc1<tm1.1Kni> PMID:10903175; Gjc1<tm1Kni>/Gjc1<tm1Kni> PMID:10903175
- Grb10 (growth factor receptor bound protein 10): Grb10<tm1.1Fuis>/Grb10<+> PMID:19174477
- H13 (histocompatibility 13): H13<tm1b(KOMP)Wtsi>/H13<tm1b(KOMP)Wtsi> PMID:29539633
- Hgf (hepatocyte growth factor): Hgf<tm1Kita>/Hgf<tm1Kita> PMID:7854453
- Hsd17b2 (hydroxysteroid (17-beta) dehydrogenase 2): Hsd17b2<tm1Mpo>/Hsd17b2<tm1Mpo> PMID:18048640
- Igf2 (insulin-like growth factor 2): Igf2<tm1Wrk>/Igf2<+> PMID:12087403; Igf2<tm1Rob>/Igf2<tm1Rob> PMID:8806828; Igf2<tm1Rob>/Igf2<+> PMID:8806828
- Jup (junction plakoglobin): Jup<tm1Kem>/Jup<tm1Kem> PMID:8954745
- Kcnq1ot1 (KCNQ1 overlapping transcript 1): Kcnq1ot1<tm2Mjh>/Kcnq1ot1<+> PMID:18079696
- Llgl2 (LLGL2 scribble cell polarity complex component): Llgl2<Gt(XS0846)Wtsi>/Llgl2<Gt(XS0846)Wtsi> PMID:21606200
- Map2k1 (mitogen-activated protein kinase kinase 1): Map2k1<Gt(ROSABetageo)J2Chrn>/Map2k1<Gt(ROSABetageo)J2Chrn> PMID:16887817
- Mest (mesoderm specific transcript): Mest<tm1Masu>/Mest<+> PMID:9771709
- Met (met proto-oncogene, receptor tyrosine kinase): Met<tm1Cpo>/Met<tm1Cpo> PMID:8898205; Met<tm1Kln>/Met<tm1Kln> PMID:11430831
- Nek9 (NIMA (never in mitosis gene a)-related expressed kinase 9): Nek9<tm1a(EUCOMM)Wtsi>/Nek9<tm1a(EUCOMM)Wtsi> PMID:29539633
- Npm1 (nucleophosmin 1): Npm1<tm1Ppp>/Npm1<tm1Ppp> PMID:16007073
- Nsdhl (NAD(P) dependent steroid dehydrogenase-like): Nsdhl<Bpa-1H>/Y PMID:15639195; Nsdhl<Bpa-8H>/Y PMID:15639195; Nsdhl<Str-1H>/Y PMID:15639195; 1 more
- Pcgf6 (polycomb group ring finger 6): Pcgf6<tm1.2Hko>/Pcgf6<tm1.2Hko> PMID:28304275
- Peg10 (paternally expressed 10): Peg10<tm1Fuis>/Peg10<+> PMID:16341224
- Pgp (phosphoglycolate phosphatase): Pgp<tm1.2Ango>/Pgp<tm1.2Ango> PMID:27731369
- Psph (phosphoserine phosphatase): Psph<tm1a(EUCOMM)Hmgu>/Psph<tm1a(EUCOMM)Hmgu> PMID:29539633
- Raf1 (Raf1 proto-oncogene, serine/threonine kinase): Raf1<tm1Bacc>/Raf1<tm1Bacc> PMID:11296228
- Rapgef2 (Rap guanine nucleotide exchange factor (GEF) 2): Rapgef2<tm1.1Tkat>/Rapgef2<tm1.1Tkat> PMID:17826737
- Rgcc (regulator of cell cycle): Rgcc<tm1(KOMP)Wtsi>/Rgcc<tm1(KOMP)Wtsi> PMID:23695833
- Rictor (RPTOR independent companion of MTOR, complex 2): Rictor<tm1Mgn>/Rictor<tm1Mgn> PMID:16962829
- Rpgrip1l (Rpgrip1-like): Rpgrip1l<tm1a(EUCOMM)Wtsi>/Rpgrip1l<tm1a(EUCOMM)Wtsi> PMID:29539633
- Senp2 (SUMO/sentrin specific peptidase 2): Senp2<tm1Whsu>/Senp2<tm1Whsu> PMID:19090619
- Smg9 (SMG9 nonsense mediated mRNA decay factor): Smg9<tm1b(EUCOMM)Wtsi>/Smg9<tm1b(EUCOMM)Wtsi> PMID:29539633
- Snx13 (sorting nexin 13): Snx13<tm1.1Frq>/Snx13<tm1.1Frq> PMID:17077144
- Ssr3 (signal sequence receptor, gamma): Ssr3<tm1Ryn>/Ssr3<tm1Ryn> PMID:21246656
- Stk11 (serine/threonine kinase 11): Stk11<tm1Tpm>/Stk11<tm1Tpm> PMID:11509733; Stk11<tm2.1Tpm>/Stk11<tm2.1Tpm> PMID:11509733
- Tex19.1 (testis expressed gene 19.1): Tex19.1<tm1.2Ics>/Tex19.1<tm1.2Ics> PMID:23674551
- Tlk2 (tousled-like kinase 2 (Arabidopsis)): Tlk2<tm1Strc>/Tlk2<tm1Strc> PMID:28708136; Tlk2<tm1.2Strc>/Tlk2<tm1.2Strc> PMID:28708136
- Utf1 (undifferentiated embryonic cell transcription factor 1): Utf1<tm1Okud>/Utf1<tm1Okud> PMID:23874519
- Vps4b (vacuolar protein sorting 4B): Vps4b<em1.1Nju>/Vps4b<em1.1Nju> PMID:33682352

Further genes annotated to more specific terms (21):
- Adm (adrenomedullin)
- Alkbh1 (alkB homolog 1, histone H2A dioxygenase)
- Cbs (cystathionine beta-synthase)
- Celf1 (CUGBP, Elav-like family member 1)
- Fbxw8 (F-box and WD-40 domain protein 8)
- Fos (Fos proto-oncogene, AP-1 transcription factor subunit)
- Gjb5 (gap junction protein, beta 5)
- Igf2bp1 (insulin-like growth factor 2 mRNA binding protein 1)
- Meg3 (maternally expressed 3)
- Minute (minute imprinted gene in the Igf2 region)
- Mir127 (microRNA 127)
- Pgf (placental growth factor)
- Plk2 (polo like kinase 2)
- Pon3 (paraoxonase 3)
- Prl7d1 (prolactin family 7, subfamily d, member 1)
- Ptp4a2 (protein tyrosine phosphatase 4a2)
- Rtl1 (retrotransposon Gaglike 1)
- Slc38a4 (solute carrier family 38, member 4)
- Slc52a3 (solute carrier protein family 52, member 3)
- Syde1 (synapse defective 1, Rho GTPase, homolog 1 (C. elegans))
- Wbp11 (WW domain binding protein 11)
